# (R,S)-INDATRALINE

Organism: Homo sapiens
Source: DGIdb

Targets (11):
- ATAD5 (ATPase family AAA domain containing 5): DTC
- ATXN2 (ataxin 2): DTC
- CYP1A2 (cytochrome P450 family 1 subfamily A member 2): DTC
- CYP2C19 (cytochrome P450 family 2 subfamily C member 19): DTC
- CYP2D6 (cytochrome P450 family 2 subfamily D member 6 (gene/pseudogene)): DTC
- CYP3A4 (cytochrome P450 family 3 subfamily A member 4): DTC
- DRD1 (dopamine receptor D1): DTC
- MTOR (mechanistic target of rapamycin kinase): DTC
- NFKB1 (nuclear factor kappa B subunit 1): DTC
- THPO (thrombopoietin): DTC
- TP53 (tumor protein p53): DTC
